Organism: Homo sapiens
Source: Harmonizome dataset HMDB Metabolites of Enzymes
Set type: metabolite
Association: protein-metabolite associations by manual literature curation
Measurement: association by literature curation

Genes (34):
APOA1, APOA4, APOA5, APOB, APOC3, APOE, CD36, CEL, CES1, CETP, CPT1A, CPT1B, CPT2, DGAT1, DGAT2, LIPA, LIPC, LIPE, LIPF, LIPG, LPL, MGLL, MOGAT1, MOGAT2, MOGAT3,
MTTP, P4HB, PLB1, PNLIP, PNLIPRP1, PNLIPRP2, PNPLA3, PNPLA4, SLC27A1

Set: TG(20:1(11Z)/18:3(9Z,12Z,15Z)/20:1(11Z))
Link: http://www.hmdb.ca/metabolites/HMDB50737
